CHLOROPROCAINE HYDROCHLORIDE
Homo sapiens, Harmonizome dataset DGIdb Drug Targets 2026

Link: https://dgidb.org/results?searchType=drug&searchTerms=CHLOROPROCAINE HYDROCHLORIDE
Set type: drug
Association: protein-drug associations by data aggregation and curation
Measurement: association by data aggregation

Genes (10):
- SCN7A (sodium voltage-gated channel alpha subunit 7)
- SCN11A (sodium voltage-gated channel alpha subunit 11)
- SCN3A (sodium voltage-gated channel alpha subunit 3)
- SCN4A (sodium voltage-gated channel alpha subunit 4)
- SCN2A (sodium voltage-gated channel alpha subunit 2)
- SCN8A (sodium voltage-gated channel alpha subunit 8)
- SCN1A (sodium voltage-gated channel alpha subunit 1)
- SCN10A (sodium voltage-gated channel alpha subunit 10)
- SCN9A (sodium voltage-gated channel alpha subunit 9)
- SCN5A (sodium voltage-gated channel alpha subunit 5)
